Organism: Mus musculus
Source: Gene Ontology annotations
Aspect: biological process
Evidence codes: IBA biological aspect of ancestor; IDA direct assay; IEA electronic annotation; ISO sequence orthology

Genes annotated directly (3):
- Uox: involved in, IDA PMID:16462750; IBA; IEA; ISO
- Urad (ureidoimidazoline (2-oxo-4-hydroxy-4-carboxy-5) decarboxylase): involved in, IDA PMID:16462750; IEA
- Urah: involved in, IDA PMID:16462750; IEA

GO term: urate catabolic process
The chemical reactions and pathways resulting in the breakdown of urate, the anion of uric acid, 2,6,8-trioxypurine.
Identifier: GO:0019628
Synonyms: urate breakdown; urate catabolism; urate degradation; uric acid catabolic process
Parent terms: is a small molecule catabolic process; is a urate metabolic process; is a purine-containing compound catabolic process
